# Takayasu Arteritis

Organism: Homo sapiens
Source: DisGeNET, curated associations
Class: Disease or Syndrome

Associated genes (4):
- HLA-B (major histocompatibility complex, class I, B): score 0.50; ORPHANET; 2 papers
- IL12B (interleukin 12B): score 0.40; ORPHANET; 2 papers
- MLX (MAX dimerization protein MLX): score 0.34; ORPHANET; 2 papers
- NOS2 (nitric oxide synthase 2): score 0.30; CTD; 1 papers

UMLS: C0039263
